# PI4K2A

Organism: Homo sapiens
Source: Enrichr library BioPlex 2017
Set type: proteins that physically interact with the named protein or belong to its complex
Resource: http://bioplex.hms.harvard.edu/

Genes (11):
- TPCN2 (two pore segment channel 2)
- MBLAC2 (metallo-beta-lactamase domain containing 2)
- PACC1 (proton activated chloride channel 1)
- TMEM231 (transmembrane protein 231)
- TSPAN3 (tetraspanin 3)
- P2RX1 (purinergic receptor P2X 1)
- PVR (PVR cell adhesion molecule)
- IRGC (immunity related GTPase cinema)
- KIF3A (kinesin family member 3A)
- TNFRSF10A (TNF receptor superfamily member 10a)
- FANCE (FA complementation group E)
